Organism: Schizosaccharomyces pombe
Source: Gene Ontology annotations
Aspect: molecular function
Evidence codes: IBA biological aspect of ancestor; IDA direct assay; IEA electronic annotation

Genes annotated directly (1):
- ura3: enables, IDA PMID:1409592; IDA PMID:15196933; IEA; IBA

GO term: dihydroorotate dehydrogenase activity
Catalysis of the reaction: (S)-dihydroorotate + A = AH(2) + orotate.
Identifier: GO:0004152
Parent terms: is a oxidoreductase activity, acting on the CH-CH group of donors
Child terms with annotated genes: dihydroorotate dehydrogenase (quinone) activity (1)
